Organism: Homo sapiens
Source: ChEA3 tissue library, hematopoietic
Content: genes co-expressed with the factor in samples of this tissue

Co-expressed genes (300):
PRELID3BP7, IGKV1OR9-2, SLC43A1, USP25, MTREX, RPS3AP52, HNRNPA3P4, AC079248.1, HNRNPLL, RPL23AP95, PRSS36, GOLPH3L, IL4, GM2AP2, AC090453.1, HNRNPA3P5, SDK1, HNRNPA3P3, PDX1, TRMT112P6, RPS3P1, DDX12P, RP11-18B16.1, NINJ2, RPL21P9,
UGT2B25P, TMCO1, SPSB3, ZNF155, FAM133CP, RP11-542C16.2, RP11-615I16.1, ANKRD27, CBLIF, NIFK, STX16-NPEPL1, CTD-2194F4.2, HNRNPA3P10, ARMCX6, CDKN1C, ZFAND1, RP11-613F7.1, CTD-2550O8.7, RP11-428J1.2, RPL35P4, BSCL2, ATP5MC2P4, EIF3KP1, HNRNPA3P12, S1PR4,
RP11-412B14.2, REP15, AC008280.1, FNBP4, RUMY4, ECHDC1, RP11-567G24.1, RP11-563H6.1, RP11-415K20.1, RP11-731J8.1, ARL4AP2, TFG, RP11-113A11.1, ATP6V0A1, RPL21P41, MSTO2P, NSL1, HMGB1P20, RPL21P18, TBC1D14, SMIM20, RP11-364B6.2, BAIAP2, EIF4EBP1, TAC3,
EID1, SEPTIN7P7, IPO7P2, ZDHHC3, RPL21P3, RPL21P67, ZNF765, MAGIX, IL40, PDIA5, RBMX2P3, LSM10, RPL12P19, RP11-15B17.2, ITPRID1, PRG2, RPS14P8, NUDCD1, C11orf71, TMEM160, RPL7P59, RPL5P8, CSNK2A2, RP11-477G18.1, RPS3AP43,
RP11-162A23.5, NGLY1, RPL5P3, GTF2IRD2P1, RPS20P10, ETHE1, RP11-22B23.1, RP11-257K9.8, RP11-334L9.1, RPS2P48, LMO4, RPL23AP57, RP11-390K5.1, LRRC41, CERS3, SOD1P3, MRPS24, KANK3, RPS2P28, PHF1, ZNF574, RPL7P24, RP11-570G20.1, RPL34P34, AGAP3,
ZNF865, RPS27P23, CEBPZ, MAF1, MKNK1, HDAC10, ST13P19, POLL, MAGEF1, RPL23AP43, RP11-435F13.2, TMUB2, PPCDC, FAM229A, KLF17, DLG5, AKAP17A, CLC, U2AF1L4, RFNG, AP000281.1, GIT1, RPS15AP11, RPS4XP11, PNKP,
ANO8, ERAP1, RPL21P127, RPL23AP37, MYL12B, CTC-487M23.8, NT5M, AC073264.10, RPS4XP2, SRSF11, RPL18AP16, AC073476.1, ATP6AP1, AC107983.4, CITED2, INTS6, RP11-20O24.4, CDKN1B, HNRNPA3P6, ENTPD3, RP11-549L6.2, NPEPL1, RPL37AP1, APEX1, MAP7D1,
CDK2AP2, MRPS35, CAPN1, RPSAP18, MED16, RP11-336N8.3, RP11-254G11.1, PTPN1, DDX31, EFHD2, MIB2, AGMO, TOP1MT, PDPR, HSD17B4, RP11-974F13.1, HLA-B, RPL21P7, ZNF710, RPL5P1, AOAH, PIGY, RP11-234N17.1, RPL21P111, NHERF1,
ZFAND6, RP11-561B11.1, RPL18P13, AFG3L2, MRFAP1, APOBR, TMEM259, RP11-832N8.1, RPL35P1, POLE4, EARS2, RP11-796G6.1, SEC61A1, EIF3G, ZNF415, FBXW5, CORO1A, NSUN5P2, FAAP100, HLA-C, POLDIP3, ATP5MGL, CLIC1, EHD4, MED28P7,
RP11-466F5.4, RP11-393N4.2, RP11-690G19.4, SLC6A17, CTA-276O3.4, RPL3P9, ATP5MJ, RP4-765C7.2, IFT57, ARHGAP45, ZFAND5, PLP2, AC093826.1, ANAPC2, RPL5P22, TCIRG1, SRSF8, UNC13D, UQCC2, CALM2P2, LRRC37A5P, SERPINB8, LY75-CD302, H3P16, LIAT1,
SASH3, CFDP1, TMEM150B, GLYATL1, SSBP1, RIN3, TBC1D10C, RPL31P49, HLA-A, MTX1, LSP1, PARP10, HCFC1, CFL1, RP11-405L18.4, HLA-E, TRAPPC3, ACADVL, MRPL32, ARHGAP4, RPL5P29, CYBA, GRK2, LMF2, AC016708.2,
RP11-118F2.2, PTMS, PNPO, RPL5P9, SUN2, TMSB4X, C14orf119, SLC75A1, RHOT2, TMEM233, RPSAP4, TELO2, ATOX1, RP11-112J1.1, MYO1G, ARHGEF1, SIPA1, ITGB2, LAMP2, JMJD7-PLA2G4B, RNF166, CNBP, SYTL1, IL10RA, LIMD2

Transcription factor: ZGPAT (zinc finger CCCH-type and G-patch domain containing)
